# HP_ABNORMAL_RIGHT_VENTRICLE_MORPHOLOGY

Organism: Homo sapiens
Source: MSigDB 2026.2.Hs, Human Phenotype Ontology

Abnormal right ventricle morphology. An abnormality of the right ventricle of the heart. [https://orcid.org/0000-0002-0736-9199]

Members (76):
ACTA1 ACTC1 ALG9 ALPK3 BMPR2 BTK CAPNS1 CDH2 CFTR CITED2 COL13A1 COLQ CTNNA3 DSC2 DSG2 DSP DYSF EFEMP2 EMD FBXL4 FCGR2A FIBP FLNA FNIP1 FOXF1
GATA4 GATA6 GNPTAB GPC3 GTPBP3 HACD1 IPO8 ITGA7 JUP KDM2B KDM6A KMT2D LAMB2 LTBP4 MAP3K20 MMP21 MYH6 MYH7 MYL2 NKX2-5 NONO NOTCH1 NPHP3 NRAP PIGA
PIGN PKP2 PLD1 PLXND1 SCN5A SCO2 SELENON SFTPB SGCG SLC25A12 SOX17 SOX9 SREBF1 STAMBP TBX20 TBX5 TGFB1 TGFB3 TLL1 TMEM43 TPM2 TPM3 TRAPPC11 TTN VIPAS39
VPS33B

Exact source: HP:0001707
